guanylate cyclase inhibitor activity
Gallus gallus, Gene Ontology annotations

Binds to and stops, prevents or reduces the activity of guanylate cyclase.

Identifier: GO:0030251
Parent terms: is a cyclase inhibitor activity; is a guanylate cyclase regulator activity
Aspect: molecular function
Evidence codes: IEA electronic annotation

Genes annotated directly (1):
- NHERF4 (NHERF family PDZ scaffold protein 4): enables, IEA
